GO term: unfolded protein holdase activity
Species: Drosophila melanogaster
Database: Gene Ontology annotations
Description: A protein carrier activity that binds to a protein in an unfolded state and escorts it to an acceptor molecule or to a specific location. The unfolded protein carrier prevents aggregation of the target protein while its being delivers to its final destination.
Identifier: GO:0140309
Synonyms: holdase; holdase-carrier chaperone; unfolded protein carrier activity
Parent terms: is a protein carrier activity
Aspect: molecular function
Evidence codes: IDA direct assay; IEA electronic annotation; IMP mutant phenotype; ISM sequence model; ISS sequence or structural similarity

Genes annotated directly (11):
- CG13133 (uncharacterized protein): enables, ISM PMID:19715580
- CG14207 (uncharacterized protein): enables, ISM PMID:19715580
- CG4461 (uncharacterized protein): enables, ISM PMID:19715580
- CG7409 (uncharacterized protein): enables, ISM PMID:19715580
- Hsp22 (Heat shock protein 22): enables, IDA PMID:16572729; ISM PMID:19715580
- Hsp23 (Heat shock protein 23): enables, IDA PMID:16572729; IEA; ISM PMID:19715580
- Hsp26 (Heat shock protein 26): enables, IDA PMID:16572729; IEA; ISM PMID:19715580
- Hsp27 (Heat shock protein 27): enables, IDA PMID:16572729; IEA; ISM PMID:19715580
- Hsp67Ba (Heat shock gene 67Ba): enables, ISM PMID:19715580
- Hsp67Bc (Heat shock gene 67Bc): enables, IMP PMID:20858900; ISM PMID:19715580
- l(2)efl (lethal (2) essential for life): enables, IMP PMID:20858900; ISM PMID:19715580

Genes annotated directly: enables, ISS (8):
- CG1847 (uncharacterized protein)
- CG34132 (uncharacterized protein)
- CG42302 (uncharacterized protein)
- Tim10 (Translocase of inner membrane 10)
- Tim13 (Tim13)
- Tim8 (Tim8)
- Tim9a (Tim9a)
- Tim9b (Translocase of inner membrane 9b)
